# autosomal recessive Segawa syndrome

Organism: Danio rerio
Source: Alliance of Genome Resources disease annotations
Evidence codes: IEA electronic annotation

A dystonia that is characterized by onset in infancy of dopa-responsive dystonia and that has material basis in homozygous or compound heterozygous mutation in the tyrosine hydroxylase gene (TH) on chromosome 11p15.

Associated genes (1):
- th (tyrosine hydroxylase): implicated via orthology, IEA based on TH (Hsa), Th (Mmu)

Identifier: DOID:0051059
Synonyms: autosomal recessive DOPA-responsive dystonia; Dystonia, Dopa-Responsive, With Or Without Hyperphenylalaninemia, Autosomal Recessive; infantile parkinsonism, autosomal recessive; Segawa Syndrome, Autosomal Recessive; TH-deficient dopa-responsive dystonia; TH-deficient DRD
Parent terms: is a autosomal recessive disease; is a dystonia
